Organism: Mus musculus
Source: CellMarker 2.0
Tissue: Brain
Condition: normal

Marker genes (1):
- PEP-19: experiment (PMID 2298941)

Cell type: Purkinje cell, Brain
Cell Ontology: CL:0000121
Papers: Olivocerebellar fiber maturation in normal and lurcher mutant mice: defective development in lurcher. The Journal of comparative neurology 1990 (PMID 2298941)
